Organism: Drosophila melanogaster
Source: FlyEnrichr library GO Biological Process GeneRIF Predicted zscore
Set type: genes predicted for the term from their co-expression with genes already linked to it

Genes (9):
Src42A, Su(var)205, drk, CycY, Pp1-87B, Pabp2, wls, chic, Akap200

Set: protein geranylgeranylation (GO:0018344)
